PSMC1
Homo sapiens, Harmonizome dataset NURSA Protein-Protein Interactions

proteasome (prosome, macropain) 26S subunit, ATPase, 1. The 26S proteasome is a multicatalytic proteinase complex with a highly ordered structure composed of 2 complexes, a 20S core and a 19S regulator. The 20S core is composed of 4 rings of 28 non-identical subunits; 2 rings are composed of 7 alpha subunits and 2 rings are composed of 7 beta subunits. The 19S regulator is composed of a base, which contains 6 ATPase subunits and 2 non-ATPase subunits, and a lid, which contains up to 10 non-ATPase subunits. Proteasomes are distributed throughout eukaryotic cells at a high concentration and cleave peptides in an ATP/ubiquitin-dependent process in a non-lysosomal pathway. An essential function of a modified proteasome, the immunoproteasome, is the processing of class I MHC peptides. This gene encodes one of the ATPase subunits, a member of the triple-A family of ATPases which have a chaperone-like activity. This subunit and a 20S core alpha subunit interact specifically with the hepatitis B virus X protein, a protein critical to viral replication. This subunit also interacts with the adenovirus E1A protein and this interaction alters the activity of the proteasome. Finally, this subunit interacts with ataxin-7, suggesting a role for the proteasome in the development of spinocerebellar ataxia type 7, a progressive neurodegenerative disorder. [provided by RefSeq, Jul 2008] (NCBI Entrez Gene Database, 5700)

Link: http://www.ncbi.nlm.nih.gov/gene/5700
Set type: interacting protein
Association: protein-protein associations by co-occurrence of proteins in complexes recovered using IP-MS
Measurement: protein complex by immuno-precipitation followed by mass spectrometry

Genes (3):
UBQLN4 PSMD2 PSMC2
